# Gas7

Organism: Mus musculus
Source: miEAA, miRTarBase mature

microRNAs (2):
mmu-miR-425-5p mmu-miR-17-5p
